Organism: Homo sapiens
Source: Enrichr library DisGeNET
Set type: genes associated with a disease
Resource: https://www.disgenet.org

Genes (9):
PSMD9, TMED7, ERBB2, ZNRD2, DCTN6, BCL2, TICAM2, TMED7-TICAM2, IFI27

Gene list: Epithelial inclusion cyst
